# Li-Takada-Miyake syndrome

Organism: Homo sapiens
Source: Rat Genome Database disease ontology annotations
Evidence codes: IAGP association of genotype and phenotype

An autosomal recessive intellectual developmental disorder characterized by prenatal-onset growth impairment, developmental delay, mild intellectual disability, speech impairment, progressive and disproportionate microcephaly or small head, facial asymmetry, congenital heart anomaly, and brain structure abnormalities that has material basis in homozygous mutation in the GON4L gene on chromosome 1q22.

Genes annotated directly (1):
- GON4L (gon-4 like): IAGP from ClinVar; IAGP from OMIM

Identifier: DOID:0070801
Synonyms: GON4L-related disorder; LTMS
Parent terms: is a autosomal recessive intellectual developmental disorder; is a microcephaly; is a congenital heart disease; is a language disorder
